FOXE3 (forkhead box E3)
Homo sapiens, ChEA3 tissue library, circulatory

Content: genes co-expressed with the factor in samples of this tissue

Co-expressed genes (300):
RP11-666A1.4, KB-1572G7.5, OR52M1, RP11-455B2.9, AC004129.7, RP11-241K18.2, AC108032.1, GPR139, AQP8, ALG1L9P, SLC6A10P, RESP18, FTLP12, EBLN1, TAS2R38, RP11-205M3.1, ABC9-43961700F1.1, OR51A8P, OR4N4, H1-7, CTC-459F4.8, PTX4, RP11-536C10.17, CTC-457E21.10, DCAF12L2,
OR8B9P, OR56A4, CTB-164L20.1, AC116050.1, NDUFB10P2, RHOT2, OR9A1P, VN1R35P, ZNF598, RP11-51F16.9, TMED10P2, ELK2BP, BTNL2, RP11-347C12.12, IGKV1OR1-1, AC064836.3, IFNL4P1, CLASRP, SMIM23, PPP1R12C, GRINA, RP3-431P23.2, HM13, CCDC85B, RP1-85D24.1,
UBE2J2, SART1, KLF16, AMBN, RPS27P26, RP11-638O6.1, SORBS3, RP13-228J13.9, RP11-111E14.2, NAPA, PSMB11, AC114812.10, TRIP6, GLIS2, TMEM259, XXBAC-BPG111L9.8, OR2W2P, HMGN2P40, AC006539.6, ZYX, R3HDM4, GRIN2D, AC004985.12, PRCC, SCAF1,
RP11-366M4.14, GET4, RP11-146E23.2, VPS37C, AC018696.1, APOOP4, UBE2DNL, RP11-758I14.2, KRT8P40, CIZ1, SLC25A28, RAC1P7, LHFPL7, STXBP2, ENPP7, CTD-2267D19.7, MAP1S, SH3GL1, CH507-42P11.1, PPP1R26P4, ZNF316, LRRC3C, CENPT, PDIA3P2, ASB6,
VSX2, TICAM1, SLC25A22, GTF2F1, AL357140.1, STRN4, RP11-864J10.2, DDX51, LGALS7, OVGP1, SLC47A1P1, ZNF37CP, CTD-2320J21.1, EMD, GTF2IP8, PRKRIP1, SNAPC4, RP11-328P23.3, H2AB1, CDK5P1, GPHB5, ZNF628, SPATC1L, CHAT, SUPT5H,
RP11-136I13.2, GOLGA2P4, ASCC2, ASPRV1, LY6E, LZTS2, FHIP2B, OR52N2, TMIE, LYG1, ZNF705EP, PPAN, ALDH7A1P3, TFE3, PYCR2, MS4A18, IGLCOR22-1, CDK11B, ATP6V0C, MRPL4, MRPL48P1, RP11-434D2.10, TCP11X2, RING1, ZFAND3,
GSK3A, XXBAC-B444P24.10, MED15, RHBDD3, ZNF865, LMF2, LRCH4, NYX, MMD2, NSMF, RP4-713B5.2, RNF126, PPP6R1, COPE, MAP7D1, RNF225, NAGLU, SIRT6, XAB2, MESP2, RASSF1, GPR142, SF1, BARHL1, CDC37,
GNRH2, AKAP8L, GTF2IP14, NDOR1, CRTC2, PML, AC114812.5, OR5AN1, CTC-559E9.12, KRT8P6, DDRGK1, EHD1, UNC5D, LRFN4, HDAC10, GNB2, SNRNP70, FOXD4, DECR2, KLC2, ATXN2L, HPX, CEP170B, SURF6, CCDC137,
SIGLEC26P, RAPGEFL1, TCP11, TMCO4, WDR45B, AP5Z1, RBM42, SGTA, RP11-104D21.1, TAF1C, NCOR2, SNAPC2, CTD-2526L21.2, NDUFA12P1, OR5AP2, RARRES2P8, RP11-10A2.1, RP11-93B21.1, OR1A2, ZNF777, RP11-321E2.5, BHLHA9, C6orf136, CSNK1D, MBD3L1,
FBRS, RP11-196G18.1, TPMTP4, IGHV3-29, KRTAP22-1, CDC42EP1, ARHGDIA, OR52J2P, RP11-217F16.1, DPP7, STRA8, TAF9P3, BEST4, CTC-260E6.12, RBCK1, OSGIN1, ZFPM1, FAM86KP, RP4-583P15.15, COASY, PDLIM4, CCDC192, OR6B2, SF3B2, AC112497.1,
FAM90A24, SYCE2, TWNK, TRMT1, FOXO3B, CAPN15, RELA, AMOTL2, NCLN, NOC4L, HGS, SHFL, KTI12, GAPDHP49, CUEDC1, ASMTL, IGLV1-62, KLHL17, NHLH1, RP13-254B10.1, NR1D1, PRKCSH, TBL3, RP11-121C6.4, STRCP1,
OGFR, ARHGEF1, FAM90A2P, CHERP, CTD-2134P3.2, MBD1, RP11-778D9.9, FBXO17, RARA, RP11-3K16.1, AP3D1, TTC29, MED25, DUS1L, CCNL2, SLC3A2, RP11-490P13.2, VPS4A, IQCF4P, DDX39AP1, DOHH, SRC, OR4D8P, EPN1, UGT1A2P
